Organism: Mus musculus
Source: miEAA, miRTarBase mature

microRNAs (10):
- mmu-miR-340-5p
- mmu-miR-142a-5p
- mmu-miR-410-3p
- mmu-miR-374b-5p
- mmu-miR-541-5p
- mmu-miR-344e-3p
- mmu-miR-154-5p
- mmu-miR-369-3p
- mmu-miR-344d-3p
- mmu-miR-140-5p

microRNA set: Wnt11
